# Liver_van

Organism: Homo sapiens
Source: GeneSigDB
Tissue: Liver
Study organism: Human
Platform: Agilent_Human1_cDNA
Source paper: PMID 20592013, Table21

Table 2. List of the 7 hypoxia-related prognostic genes in HCC. CCNG2  EGLN3  ERO1L and WDR45L will be upregulated under hypoxia in HCC and FGF21  MAT1A  and RCL1 will be downregulated under hypoxia in HCC.

Genes (8):
MAT1A ERO1A Malenstein10_7genes FGF21 WDR45B EGLN3 RCL1 CCNG2
